Factor: BCL6B (BCL6B transcription repressor)
Species: Homo sapiens
Database: GTRD 20.06
Method: at least one ChIP-seq meta-cluster of the factor in the promoter, -1000 to +100 bp from the transcription start site

Bound genes (195):
PRH1, FBXL19-AS1, ROBO2, ESM1, MLKL, ANK3, ENDOV, NIPSNAP2, RN7SL446P, ITPK1, ENSG00000145979, CORO1C, SIX2, TMBIM6, CTSS, CYB5B, PPP2R2A, XPO6, PRH1-PRR4, HCN4, EFCAB14, HOTAIRM1, ELOVL6, PAIP1, CCND2,
ALPK1, USO1, DPH2, WDR75, RNU6-841P, CASP6, EMC4, SDSL, USPL1, ENSG00000274396, ZNF227, AC074050.2, DSP, PSMA1, LDLR, REXO2, SLC38A4-AS1, MCOLN3, STON2, LGR5, SLMAP, MIR4727, TLCD4, SUB1, AL117378.2,
ENSG00000273407, ENSG00000256206, ADAR, USP25, PRR4, ENSG00000277108, NRCAM, LONP2, HSP90B1, SYCP2L, SYPL1, RORA-AS1, MAPKAPK3, RNY3, ENSG00000277460, RCHY1, ATP11C, MED24, SOCS2-AS1, ENSG00000249898, ARHGAP24, HELB, LINC03234, NRL, BCL6,
STAT1, SPIN1, NRG4, ARHGEF12, TTC41P, RCN1, AC023983.2, TTC28-AS1, UBQLN1, VGLL2, CRK, UXS1, IPO11, NKX3-2, ENSG00000250654, FASTKD1, ENSG00000226580, COMMD3, AASS, ICE2, SOCS2, ZNF19, TLE2, HEATR5A-DT, GTF2I,
MECOM, RNU6-1039P, AFG3L2, LAMTOR5, GPM6B, SNHG29, ENSG00000203804, VWA8, SLC27A1, ENSG00000235159, ENSG00000276678, AC022113.1, ENSG00000274864, ENSG00000212127, ZNF74, ENSG00000225760, ENPP2, COMMD3-BMI1, GPCPD1, AP2B1, LOC100289091, FHL1, DDB2, ENSG00000257221, PFN1,
CCDC85C, AC026471.1, PTCH1, CMTR2, WWP2, MAD1L1, ZNF302, GULP1, GNE, G2E3, ENO3, KBTBD6, AFF3, CWC25, AQP4-AS1, ENSG00000272677, UQCC4, AMN1, RUNX1T1, VGLL4, CEP76, FRMD6, Y_RNA, LAMTOR5-AS1, MPHOSPH8,
KSR1, RETREG1, UBB, KCNQ2, NAA35, PGM2L1, SYNPO2, SEPHS1, AC092675.1, GHRLOS, HERC5, DSP-AS1, GCLM, CAPN8, ELP3, SNORD49A, TNC, UBQLN1-AS1, TMEM266, AC040170.1, ENSG00000280429, AC134349.1, BCAT1, C19orf81, DNAJC7,
CSF3R, TCF4, PRICKLE1, PIWIL2, CISH, MIR548AL, ARID1B, ARMC5, TBCD, FBXL19, ENSG00000277694, AC078922.1, AC100793.2, MDM4, MUL1, ENSG00000259380, HNRNPD, AMPH, KBTBD6-DT, LPP-AS2
